microRNA set: GO0005622 intracellular
Species: Rattus norvegicus
Database: miEAA, miRWalk GO mature

microRNAs (31):
rno-miR-124-3p rno-miR-29b-3p rno-miR-18a-5p rno-miR-15b-5p rno-miR-31a-5p rno-miR-7a-5p rno-miR-29c-3p rno-miR-92a-3p rno-miR-335 rno-miR-195-5p rno-miR-15a-5p rno-miR-290 rno-miR-23a-3p rno-miR-29a-3p rno-miR-1-3p rno-miR-27a-3p rno-let-7e-5p rno-miR-322-5p rno-miR-34a-5p rno-miR-214-3p rno-miR-212-3p rno-miR-21-5p rno-miR-101b-3p rno-miR-16-5p rno-miR-101a-3p
rno-miR-499-5p rno-miR-301a-3p rno-miR-26a-5p rno-miR-494-3p rno-miR-132-3p rno-miR-382-5p
